decreased mitotic recombination at hotspot
Schizosaccharomyces pombe, PomBase single-locus phenotype annotations

A cellular process phenotype in which the occurrence of mitotic recombination at one or more recombination hotspots is decreased to the background level. The basal rate of recombination (i.e. away from hotspots) may remain normal or may be decreased.

Identifier: FYPO:0005431
Synonyms: decreased mitotic recombination at hotspot during vegetative growth; decreased mitotic recombination at recombination hotspot; hotspot-specific decreased mitotic recombination; reduced mitotic recombination at hotspot
Parent terms: is a decreased mitotic recombination

Genes whose perturbation gives this phenotype (2):
- mre11 (Mre11 nuclease): mre11-D25A (amino_acid_mutation, Not assayed or wild type, reporter gene assay) PMID:12019258
- rad50 (DNA repair protein Rad50): rad50S (amino_acid_mutation, Not assayed or wild type, reporter gene assay) PMID:12019258; rad50delta (deletion, reporter gene assay) PMID:12019258
